Organism: Drosophila melanogaster
Source: Gene Ontology annotations
Aspect: biological process
Evidence codes: IBA biological aspect of ancestor

Genes annotated directly (1):
- na (narrow abdomen): involved in, IBA

GO term: positive regulation of synaptic transmission, GABAergic
Any process that activates, maintains or increases the frequency, rate or extent of GABAergic synaptic transmission, the process of communication from a neuron to another neuron across a synapse using the neurotransmitter gamma-aminobutyric acid (GABA).
Identifier: GO:0032230
Synonyms: up regulation of synaptic transmission, GABAergic; up-regulation of synaptic transmission, GABAergic; upregulation of synaptic transmission, GABAergic
Parent terms: is a regulation of synaptic transmission, GABAergic; is a positive regulation of synaptic transmission
Regulates: positively regulates synaptic transmission, GABAergic
